Organism: Sus scrofa
Source: Gene Ontology annotations
Aspect: molecular function
Evidence codes: IBA biological aspect of ancestor; IEA electronic annotation; ISS sequence or structural similarity

Genes annotated directly (1):
- SLC5A11 (solute carrier family 5 member 11): enables, IBA; IEA; ISS

Further genes annotated to more specific terms (2):
- SLC2A13 (solute carrier family 2 member 13)
- SLC5A3 (solute carrier family 5 member 3)

GO term: myo-inositol transmembrane transporter activity
Enables the transfer of myo-inositol from one side of a membrane to the other. Myo-inositol is 1,2,3,4,5/4,6-cyclohexanehexol, a growth factor for animals and microorganisms.
Identifier: GO:0005365
Synonyms: vitamin Bh transporter activity
Parent terms: is a polyol transmembrane transporter activity
Child terms with annotated genes: myo-inositol:proton symporter activity (1); myo-inositol:sodium symporter activity (1)
